NS-398
Homo sapiens, DGIdb

Targets (6):
- ALDH1A1 (aldehyde dehydrogenase 1 family member A1): DTC
- CYP1A2 (cytochrome P450 family 1 subfamily A member 2): DTC
- CYP2C19 (cytochrome P450 family 2 subfamily C member 19): DTC
- CYP2D6 (cytochrome P450 family 2 subfamily D member 6 (gene/pseudogene)): DTC
- PTGS2 (prostaglandin-endoperoxide synthase 2): inhibitor; DTC, GuideToPharmacology
- RGS4 (regulator of G protein signaling 4): DTC
